# CFAP58-DT

Organism: Homo sapiens
Source: Enrichr library lncHUB lncRNA Co-Expression
Set type: genes whose expression correlates most with the named gene across public RNA-seq samples
Resource: https://amp.pharm.mssm.edu/lnchub/

Genes (100):
- AKAIN1 (A-kinase anchor inhibitor 1)
- APLP1 (amyloid beta precursor like protein 1)
- ATP1A3 (ATPase Na+/K+ transporting subunit alpha 3)
- B4GAT1 (beta-1,4-glucuronyltransferase 1)
- BEGAIN (brain enriched guanylate kinase associated)
- BEX1 (brain expressed X-linked 1)
- BSCL2 (BSCL2 lipid droplet biogenesis associated, seipin)
- CALY (calcyon neuron specific vesicular protein)
- CAMK2B (calcium/calmodulin dependent protein kinase II beta)
- CCDC184 (coiled-coil domain containing 184)
- CDH18 (cadherin 18)
- CDK5R2 (cyclin dependent kinase 5 regulatory subunit 2)
- CELF3 (CUGBP Elav-like family member 3)
- CELF4 (CUGBP Elav-like family member 4)
- CFAP20 (cilia and flagella associated protein 20)
- CHGA (chromogranin A)
- CHGB (chromogranin B)
- CHRNA3 (cholinergic receptor nicotinic alpha 3 subunit)
- CHRNB4 (cholinergic receptor nicotinic beta 4 subunit)
- CNIH2 (cornichon family AMPA receptor auxiliary protein 2)
- CPLX2 (complexin 2)
- CYB561 (cytochrome b561)
- DBH (dopamine beta-hydroxylase)
- DDC (dopa decarboxylase)
- DGKK (diacylglycerol kinase kappa)
- DISP2 (dispatched RND transporter family member 2)
- DMRTC1 (DMRT like family C1)
- DMRTC1B (DMRT like family C1B)
- DRD2 (dopamine receptor D2)
- DUSP26 (dual specificity phosphatase 26)
- DYNC1I1 (dynein cytoplasmic 1 intermediate chain 1)
- EEF1A2 (eukaryotic translation elongation factor 1 alpha 2)
- FAIM2 (Fas apoptotic inhibitory molecule 2)
- FAM131A (family with sequence similarity 131 member A)
- FAM163A (family with sequence similarity 163 member A)
- FAM163B (family with sequence similarity 163 member B)
- FRRS1L (ferric chelate reductase 1 like)
- GPR22 (G protein-coupled receptor 22)
- GPRASP1 (G protein-coupled receptor associated sorting protein 1)
- HAND2 (heart and neural crest derivatives expressed 2)
- HCN1 (hyperpolarization activated cyclic nucleotide gated potassium channel 1)
- HNRNPUL2-BSCL2 (HNRNPUL2-BSCL2 readthrough (NMD candidate))
- HTATSF1 (HIV-1 Tat specific factor 1)
- IDS (iduronate 2-sulfatase)
- INA (internexin neuronal intermediate filament protein alpha)
- JPH4 (junctophilin 4)
- KCNG4 (potassium voltage-gated channel modifier subfamily G member 4)
- KCNH5 (potassium voltage-gated channel subfamily H member 5)
- L1CAM (L1 cell adhesion molecule)
- LIN7B (lin-7 cell polarity scaffold B)
- MAB21L1 (mab-21 like 1)
- MAP6 (microtubule associated protein 6)
- MAPRE3 (microtubule associated protein RP/EB family member 3)
- MLLT11 (MLLT11 transcription factor 7 cofactor)
- NAP1L5 (nucleosome assembly protein 1 like 5)
- NDRG4 (NDRG family member 4)
- NEUROD4 (neuronal differentiation 4)
- NLRP1 (NLR family pyrin domain containing 1)
- NSG2 (neuronal vesicle trafficking associated 2)
- NYAP1 (neuronal tyrosine phosphorylated phosphoinositide-3-kinase adaptor 1)
- PAK3 (p21 (RAC1) activated kinase 3)
- PCBP3 (poly(rC) binding protein 3)
- PENK (proenkephalin)
- PHOX2A (paired like homeobox 2A)
- PHOX2B (paired like homeobox 2B)
- PPP2R5B (protein phosphatase 2 regulatory subunit B'beta)
- PSD (pleckstrin and Sec7 domain containing)
- PTPRN (protein tyrosine phosphatase receptor type N)
- RAB3C (RAB3C, member RAS oncogene family)
- RIMBP2 (RIMS binding protein 2)
- RIMS3 (regulating synaptic membrane exocytosis 3)
- RIPPLY2 (ripply transcriptional repressor 2)
- RUNDC3A (RUN domain containing 3A)
- SCG2 (secretogranin II)
- SCG5 (secretogranin V)
- SCN3B (sodium voltage-gated channel beta subunit 3)
- SEZ6L2 (seizure related 6 homolog like 2)
- SHF (Src homology 2 domain containing F)
- SLC18A2 (solute carrier family 18 member A2)
- SLC8A2 (solute carrier family 8 member A2)
- ST8SIA3 (ST8 alpha-N-acetyl-neuraminide alpha-2,8-sialyltransferase 3)
- STMN2 (stathmin 2)
- SYNGR3 (synaptogyrin 3)
- SYP (synaptophysin)
- SYT4 (synaptotagmin 4)
- SYT5 (synaptotagmin 5)
- TAGLN3 (transgelin 3)
- TCEAL5 (transcription elongation factor A like 5)
- TCEAL6 (transcription elongation factor A like 6)
- TCEAL7 (transcription elongation factor A like 7)
- TERF2IP (TERF2 interacting protein)
- TH (tyrosine hydroxylase)
- TLX2 (T cell leukemia homeobox 2)
- TMEM130 (transmembrane protein 130)
- TMEM179 (transmembrane protein 179)
- TMEM63C (transmembrane protein 63C)
- TMIE (transmembrane inner ear)
- UCHL1 (ubiquitin C-terminal hydrolase L1)
- UNC5A (unc-5 netrin receptor A)
- YPEL4 (yippee like 4)
